Organism: Homo sapiens
Source: ChEA3 tissue library, brain
Content: genes co-expressed with the factor in samples of this tissue

Co-expressed genes (300):
AHNAK, PRR15, HSPG2, AFAP1L2, HAND1, SLCO2A1, TGM2, LRRC32, KRT8, TINAGL1, KRT18, EPS8L2, SLC7A5, MYL7, TJP2, RHOXF1P1, LAMA5, PIEZO1, FURIN, CDC42BPG, PEAR1, PFKP, LY6E, GABRP, MYO1D,
FLNB, TMBIM1, GATA3, PPL, TNFSF8, BHLHE40, NDST1, ENG, VWF, CDH3, MYH9, SSH3, MINK1, BNC1, WNT6, ITGB6, SPINT1, ANXA11, ITPR3, CSRP1, SEPTIN8, EPSTI1, KANK4, DSP, APOL3,
INF2, RPS6KA4, ACTN4, NBEAL2, CLDN6, VTCN1, MAP4, ENPEP, LYPD6B, NDRG1, PLXND1, SCAF1, PNPLA6, ARHGAP23, RHOB, CTSZ, SDC4, TPM1, IGF2, CDH1, ITM2C, JADE2, ZBED2, CPZ, CAPN1,
FKBP8, SUN2, AC000078.5, BSG, NACC1, CDC42EP1, ATP1A1, CTSD, ANXA3, TNS2, MGLL, APOE, TMEM54, GATA2, ACADVL, HAPLN1, ABLIM3, TICAM1, CEP170B, HLA-E, TNFRSF21, ANO9, SRGN, ISY1-RAB43, CDH5,
ARHGDIA, ACSL5, MTSS2, CAPN2, TPP1, MBOAT7, ABCG2, MICAL2, S100A11, GAS2L1, CARD11, NCOR2, MYH14, SIRPA, ADGRF5, PSAP, NDRG2, CTB-60B18.22, RAB11FIP5, PKP3, TBX3, KDF1, ROBO4, CLIC4, CLPTM1,
GRINA, DYSF, GRK2, CCN4, AHCYL1, THBD, PRKCSH, PIP5K1C, CAPNS1, KRT19, PLEKHM2, WBP2, TGFBR2, MMP9, HSPB8, VGLL1, PTPA, ADAM15, GSN, FAM107A, ZBTB4, PLEKHB1, TOM1L2, ARSI, TPCN1,
RBBP8NL, LASP1, ESYT2, RHOXF1P3, FOXO4, CST6, KIF1C, KLF9, CTSF, ATN1, CAMTA2, ANAPC2, RRBP1, ZC3H7B, RAB5C, KLC2, PPP6R1, APLP2, MYRF, PPP1R12C, NUCB1, AP2M1, ARHGEF17, GPRC5B, RAB1B,
PAPPA2, NFIX, COBL, RIPOR1, NHERF2, SHISA4, ITPKB, NOMO1, CYBA, PRAG1, HCN2, EFEMP1, BOK, ABTB1, TSC22D4, RUSF1, DGKZ, JPH2, TBC1D9B, IGSF8, CDC50A, MAFK, SYNPO, SH3GLB2, ZBTB47,
GIT1, MT2A, TFE3, EGFL7, SQSTM1, ABHD8, COL16A1, ADORA1, CLEC14A, ITPK1, NBL1, PLEC, ALDOC, CBX7, CLSTN1, ARF3, ANGPTL4, DPP7, AGT, JCAD, MEF2D, NR1D1, OGDH, TNK2, PAK6,
SP6, ADRA1B, TGOLN2, TNFSF12, ABCA2, ZBTB7B, KIFC2, AP2A1, LAMB1, TLE5, FAIM2, SLC7A2, MAPK8IP3, MT-ND4L, GADD45B, ACO2, TUBB4A, ZER1, PTGDS, SLC6A1, CPE, IGFBP3, TPPP, SPSB1, NAPA,
PACSIN1, ILRUN, NCDN, ANKRD52, ACTN1, ITM2A, CRYAB, PPP1R9B, PACS1, ADAMTSL4, SOX18, PDGFB, DOCK9, ARHGEF2, THRA, PECAM1, ADD1, ATP1A2, TLN1, FOSL2, ST6GALNAC6, AC255361.1, CNTNAP1, HK1, SLC12A4,
PRNP, KCNAB2, VSIR, EPHX1, CDK18, INTS1, MYOF, HTRA1, STOM, AARS1, KCNJ10, CGB7, SPRYD3, PPP1R16B, HID1, TAOK2, ANKRD63, ANXA6, ERRFI1, SEPTIN4, PTK2B, CD81, GRHL2, IQSEC2, PHYHIP

Transcription factor: EPAS1 (endothelial PAS domain protein 1)
